# Renal Osteodystrophy

Organism: Homo sapiens
Source: DisGeNET, all sources
Class: Disease or Syndrome

Score below 0.1, mostly text-mined (16):
FGF23 KL PTH ACP5 BGLAP CTNNB1 ESR1 GUCY2D IL6 LOX NPPC RYR1 VDR ERAL1 SOST GJD2

UMLS: C0035086
